# negative regulation of oligodendrocyte progenitor proliferation

Organism: Gallus gallus
Source: Gene Ontology annotations
Aspect: biological process
Evidence codes: IEA electronic annotation; ISS sequence or structural similarity

Any process that stops or decreases the rate or extent of oligodendrocyte progenitor proliferation.

Genes annotated directly (3):
- CNTF (ciliary neurotrophic factor): involved in, ISS; IEA
- CNTFR (ciliary neurotrophic factor receptor): involved in, IEA; ISS
- GDPD2 (glycerophosphodiester phosphodiesterase domain containing 2): involved in, IEA

Identifier: GO:0070446
Synonyms: negative regulation of oligodendrocyte precursor proliferation
Parent terms: is a negative regulation of gliogenesis; is a regulation of oligodendrocyte progenitor proliferation; is a negative regulation of neural precursor cell proliferation
Regulates: negatively regulates oligodendrocyte progenitor proliferation
